Organism: Saccharomyces cerevisiae S288C
Source: Gene Ontology annotations
Aspect: biological process
Evidence codes: IBA biological aspect of ancestor; IEA electronic annotation; IMP mutant phenotype; ISA sequence alignment; RCA reviewed computational analysis

Genes annotated directly (12):
- ACC1 (acetyl-CoA carboxylase ACC1): involved in, IEA; IBA; RCA
- CEM1: involved in, IEA; IBA; RCA; ISA PMID:15668256
- ELO3: involved in, IMP PMID:9211877
- ETR1 (enoyl-): involved in, IMP PMID:11509667
- FAS1: involved in, IEA; RCA
- FAS2: involved in, IEA; RCA
- HFA1 (acetyl-CoA carboxylase HFA1): involved in, IEA; IBA; RCA
- MCT1: involved in, IBA; IEA; RCA
- OAR1 (3-oxoacyl-): involved in, IBA; IEA; RCA
- OLE1 (stearoyl-CoA 9-desaturase): involved in, RCA
- TES1 (palmitoyl-CoA hydrolase): involved in, RCA
- TMA17 (Tma17p): involved in, IMP PMID:32160528

Genes annotated directly: involved in, IEA (5):
- ACP1 (acyl carrier protein)
- HTD2 (hydroxyacyl-thioester dehydratase HTD2)
- IFA38 (ketoreductase)
- PHS1 (enoyl-CoA hydratase PHS1)
- TSC13 (trans-2-enoyl-CoA reductase (NADPH) TSC13)

Complexes and other annotated entities (1):
- Fatty-acyl-CoA synthase: involved in, RCA

Further genes annotated to more specific terms (7):
ACB1, EEB1, EHT1, ELO1, ELO2, LIP5, MGL2

GO term: fatty acid biosynthetic process
The chemical reactions and pathways resulting in the formation of a fatty acid, any of the aliphatic monocarboxylic acids that can be liberated by hydrolysis from naturally occurring fats and oils. Fatty acids are predominantly straight-chain acids of 4 to 24 carbon atoms, which may be saturated or unsaturated; branched fatty acids and hydroxy fatty acids also occur, and very long chain acids of over 30 carbons are found in waxes.
Identifier: GO:0006633
Synonyms: fatty acid anabolism; fatty acid biosynthesis; fatty acid formation; fatty acid synthesis
Parent terms: is a fatty acid metabolic process; is a lipid biosynthetic process; is a monocarboxylic acid biosynthetic process
Child terms with annotated genes: unsaturated fatty acid biosynthetic process (2); lipoate biosynthetic process (2); fatty acid elongation (13); long-chain fatty acid biosynthetic process (4); very long-chain fatty acid biosynthetic process (7); medium-chain fatty acid biosynthetic process (3)
